GO term: positive regulation of CD40 signaling pathway
Species: Homo sapiens
Database: Gene Ontology annotations
Description: Any process that activates or increases the frequency, rate or extent of signaling via the CD40 signaling pathway.
Identifier: GO:2000350
Synonyms: positive regulation of CD40 signalling pathway
Parent terms: is a positive regulation of signal transduction; is a regulation of CD40 signaling pathway
Regulates: positively regulates CD40 signaling pathway
Aspect: biological process
Evidence codes: IDA direct assay

Genes annotated directly (1):
- TREM2 (triggering receptor expressed on myeloid cells 2): involved in, IDA PMID:11602640
